Organism: Dictyostelium discoideum
Source: Gene Ontology annotations
Aspect: molecular function
Evidence codes: IBA biological aspect of ancestor; IEA electronic annotation

Genes annotated directly (1):
- coq6 (hypothetical protein): enables, IEA

Genes annotated directly: enables, IBA (26):
CYP515A1 CYP508A2-2 CYP518B1 CYP521A1 CYP508A1-2 CYP554A1 CYP555A1 CYP508A3-1 CYP508A1-1 CYP519D1 CYP522A1 CYP517A1 CYP519E1 CYP516B1 CYP508B1 CYP515B1 CYP516A1 CYP517A2 CYP508A2-1 CYP519B1 CYP517A4 CYP508A4 CYP508C1 CYP508D1 CYP518A1
CYP508A3-2

Further genes annotated to more specific terms (2):
- CYP51 (cytochrome P450 family protein)
- sqle (squalene epoxidase)

GO term: oxidoreductase activity, acting on paired donors, with incorporation or reduction of molecular oxygen, reduced flavin or flavoprotein as one donor, and incorporation of one atom of oxygen
Catalysis of an oxidation-reduction (redox) reaction in which hydrogen or electrons are transferred from reduced flavin or flavoprotein and one other donor, and one atom of oxygen is incorporated into one donor.
Identifier: GO:0016712
Parent terms: is a monooxygenase activity; is a oxidoreductase activity, acting on paired donors, with incorporation or reduction of molecular oxygen
Child terms with annotated genes: squalene monooxygenase activity (1); sterol 14-demethylase activity (1)
